GO term: negative regulation of ubiquitin-dependent protein catabolic process
Species: Xenopus tropicalis
Database: Gene Ontology annotations
Description: Any process that stops, prevents, or reduces the frequency, rate or extent of ubiquitin-dependent protein catabolic process.
Identifier: GO:2000059
Parent terms: is a negative regulation of protein catabolic process; is a regulation of ubiquitin-dependent protein catabolic process
Regulates: negatively regulates ubiquitin-dependent protein catabolic process
Child terms with annotated genes: negative regulation of proteasomal ubiquitin-dependent protein catabolic process (5)
Aspect: biological process
Evidence codes: IBA biological aspect of ancestor; ISS sequence or structural similarity

Genes annotated directly (2):
- prmt6 (protein arginine methyltransferase 6): acts upstream of or within, ISS
- wdr20 (WD repeat domain 20): involved in, IBA

Further genes annotated to more specific terms (5):
fhit klhl40 n4bp1 styx ubxn1
